peptidyl-serine phosphorylation
Drosophila melanogaster, Gene Ontology annotations

The phosphorylation of peptidyl-serine to form peptidyl-O-phospho-L-serine.

Identifier: GO:0018105
Parent terms: is a protein phosphorylation
Child terms with annotated genes: peptidyl-serine autophosphorylation (1)
Aspect: biological process
Evidence codes: IMP mutant phenotype

Genes annotated directly (1):
- trc (tricornered): involved in, IMP PMID:32022690

Further genes annotated to more specific terms (1):
- Pink1 (PTEN-induced putative kinase 1)
